Organism: Homo sapiens
Source: Enrichr library Rummagene signatures
Set type: gene sets mined from supplementary tables of open-access papers
Resource: https://rummagene.com/

Labelled up (806):
ABCC10, ABCC4, ABHD3, ACOT7, ACP2, ACP5, ACSL5, ACTR2, ACTR3, ADAM28, ADAMDEC1, ADAP2, ADAR, ADCY7, ADGRE2, ADGRE5, AGA, AHR, AIF1, AIM2, AKR1A1, ALCAM, ALG5, ALOX5, ANGPTL2,
ANTKMT, APLNR, APOBEC3B, APOBEC3D, APOBEC3F, APOBEC3G, APOBEC3H, APOL1, APOL2, APOL3, APOL4, AQP9, ARAP2, ARF4, ARHGAP25, ARHGAP45, ARHGDIB, ARHGEF18, ARHGEF3, ARL4C, ARL6IP5, ARPC1B, ARPC2, ARPC5, ASPM,
ASPN, ATM, ATOX1, ATP5MF, ATP6AP1, ATP6V0B, ATP6V0E1, ATP6V1A, ATXN1, BANK1, BASP1, BCL11B, BCL2A1, BHLHE41, BIN2, BIRC3, BLNK, BLVRA, BMAL2, BMP2K, BST2, BTK, BTN2A1, BTN2A2, BTN2A3P,
C1GALT1, C1GALT1C1, C1QA, C1QB, C2, C3AR1, CA12, CAP1, CAPG, CAPZB, CASP1, CASP3, CBR3, CCL18, CCL19, CCL2, CCL3, CCL3L1, CCL3L3, CCL5, CCN6, CCNB1, CCNB2, CCNC, CCR1,
CCR5, CCR7, CD14, CD180, CD19, CD2, CD247, CD27, CD300A, CD37, CD38, CD3D, CD3E, CD4, CD44, CD47, CD48, CD52, CD53, CD68, CD69, CD74, CD79A, CD79B, CD86,
CD8A, CDC20, CDC25B, CDC50A, CDH11, CDK1, CDK5RAP3, CDKN3, CEMIP, CENPM, CEP55, CERK, CFB, CFP, CHFR, CHN1, CHPF2, CHST11, CKLF, CKS2, CLEC10A, CLEC3B, CLEC4A, CLEC7A, CLIC1,
CLTC, CMTM6, CNDP2, COL1A1, COL1A2, COL3A1, COL5A1, COL5A2, COL6A3, COMMD8, COPE, CORO1A, COTL1, CPVL, CREBL2, CRLF3, CRYBG1, CSF1R, CSF2RB, CSK, CST3, CST7, CSTA, CSTB, CTSC,
CTSH, CTSK, CTSL, CTSO, CTSS, CTSV, CTSW, CTSZ, CUTA, CXCL1, CXCL10, CXCL11, CXCL13, CXCL2, CXCL3, CXCL5, CXCL6, CXCL9, CXCR4, CYBA, CYBC1, CYFIP2, CYTIP, DBP, DCK,
DCP2, DDB2, DDOST, DDX60, DENND1B, DENND1C, DENND2D, DGKZ, DHRS9, DLGAP5, DMXL2, DNMT1, DOCK10, DOCK2, DOCK4, DOK2, DPEP2, DPT, DPYSL3, DRAM1, EAF2, ECM1, ECT2, EDEM1, EEIG1,
EFHD2, EIF4E2, EMP3, ENTPD1, EPB41L3, ERP29, EVI2A, EVI2B, EVL, EZH2, FAM111A, FAM117A, FAP, FAS, FASTKD1, FBP1, FCER1G, FCGR2A, FCGR2B, FCGR2C, FCGR3A, FCGR3B, FCHSD2, FCMR, FCN1,
FCN2, FGR, FKBP11, FKBP2, FLRT2, FLVCR2, FNBP1, FOLR2, FOLR3, FPR1, FPR2, FPR3, FRMD4B, FTH1, FUCA1, FUT8, FXYD5, FYB1, FZD2, GAA, GALNT6, GAP43, GBP1, GBP2, GBP3,
GCA, GCH1, GGH, GIMAP4, GIMAP6, GJA1, GLB1, GLOD4, GMIP, GNA15, GNAI2, GNPTAB, GOLM1, GPI, GPNMB, GPR137B, GPR171, GPR18, GPR65, GRB2, GREM1, GRN, GSAP, GSTK1, GSTO1,
GUSB, GZMA, GZMB, GZMH, GZMK, H2AZ1, HCK, HCLS1, HEG1, HERPUD1, HEXB, HK3, HLA-DMA, HLA-DMB, HLA-DOB, HLA-DQA1, HLA-DQA2, HLA-DQB1, HLA-DQB2, HLA-DRA, HLA-DRB1, HLA-DRB3, HLA-DRB4, HLA-DRB5, HMMR,
HPS5, HPSE, HSPA13, HYOU1, ICAM2, IDH1, IDO1, IFFO1, IFI27, IFI27L1, IFI27L2, IFI30, IFI35, IFI44, IFIH1, IFIT1, IFIT1B, IFIT3, IGFLR1, IGLL1, IGLL5, IGSF6, IL10RA, IL15, IL15RA,
IL21R, IL2RB, IL2RG, IL7R, IMPDH1, INPP5D, INSIG2, IQGAP2, IRAG2, IRF1, IRF2, IRF7, IRF8, IRF9, ISG15, ISG20, ISLR, ITGA4, ITGAL, ITGAM, ITGAX, ITGB2, ITGB7, ITK, ITM2C,
JAK2, JCHAIN, KCNN4, KDELR2, KDELR3, KIAA0930, KIF11, KIF20A, KLRB1, KMO, KYNU, LAIR1, LAIR2, LAMP2, LAMP3, LAMP5, LAP3, LAPTM5, LASP1, LAT, LAT2, LAX1, LBR, LCP1, LCP2,
LEF1, LEPROTL1, LGALS1, LGALS2, LGALS3BP, LGMN, LHFPL2, LILRA1, LILRA2, LILRA3, LILRA4, LILRA6, LILRB1, LILRB2, LILRB5, LIPA, LITAF, LOXL1, LRRC15, LRRC8D, LSM1, LST1, LTA4H, LTB, LTBP2,
LXN, LY6E, LY86, LY96, LYN, LYPLA1, LYZ, M6PR, MACROH2A1, MAD2L1, MAFB, MAGED1, MAN2A1, MAN2B1, MANF, MAP4K1, MAPK13, MARCHF1, MARCHF2, MARCKS, MARCKSL1, MARCO, MAST1, MCM2, MCM5,
MCTP1, MCUB, MCUR1, ME1, MELK, MFSD1, MGAT1, MICA, MICAL2, MICALL2, MICB, MIF, MMP1, MMP13, MMP2, MMP3, MMP9, MNDA, MOB1A, MOXD1, MPV17, MRC2, MREG, MS4A1, MS4A6A,
MS4A6E, MSX2, MVP, MX1, MX2, MYD88, MYDGF, MYO1F, MYO5A, MYOF, MZB1, MZT2A, MZT2B, NAGA, NAGK, NAT1, NAT2, NCF2, NCF4, NCKAP1L, NCOA4, NDC80, NDP, NECAP2, NFKBIE,
NIBAN1, NID2, NKG7, NLGN4X, NLGN4Y, NME1, NMI, NOD2, NPC1, NPC2, NPL, NR1H3, NREP, NTAN1, NUAK2, NUCB2, NUP210, NUSAP1, OAS1, OAS2, OAZ1, OLFML2B, OPN3, ORMDL2, OSBPL3,
OSTF1, P2RX5, P2RX7, P3H1, P4HA2, P4HB, PAPSS1, PAPSS2, PARP12, PBK, PCLAF, PCNA, PDIA3, PDIA4, PDIA5, PDIA6, PDXK, PER3, PFN1, PGF, PIK3CD, PILRB, PIM2, PLA2G2D, PLAC8,
PLBD1, PLCG2, PLEK, PLEKHB2, PLEKHO1, PLEKHO2, PLGRKT, PLOD2, PLP2, PLTP, PLXDC1, PLXNB2, PLXNC1, PLXND1, PNOC, POSTN, POU2AF1, PPIB, PPIC, PPP1CA, PPP1R16B, PPT1, PRDM1, PRDX4, PRF1,
PRKACB, PRKCB, PRKD2, PRSS23, PSMB10, PSMB8, PSME1, PSTPIP1, PTDSS1, PTGES, PTPN6, PTPN7, PTPRC, PTPRCAP, PTPRE, PTPRO, PVRIG, PXDN, PYCARD, PYHIN1, QPCT, RAB27A, RAB31, RAB32, RAB8A,
RABAC1, RAC2, RACGAP1, RAD51AP1, RARRES2, RASGRP1, RASSF2, RASSF4, RBM47, RBM4B, RBX1, RCN3, RESF1, RFTN1, RFX5, RGL1, RGS1, RGS10, RGS19, RHBDF2, RHOF, RHOG, RHOH, RMI1, RNASE6,
RNASET2, RNF34, RNPEP, RPA3, RPN1, RPN2, RPS6KA1, RRAS, RRM2, RTN1, RTP4, RUBCNL, RUNX3, S100A10, S100A11, S100A4, S100A8, S100A9, SAMSN1, SASH3, SCO2, SCPEP1, SDC1, SDC3, SEC13,
SEC23B, SEC61G, SECTM1, SEL1L3, SELENOT, SELL, SEMA4D, SEPTIN6, SERPINA1, SERPINE2, SFT2D2, SH3BGRL3, SHCBP1, SHTN1, SIGLEC1, SIGLEC24P, SIGLECL1, SIL1, SKAP2, SLAMF1, SLAMF7, SLAMF8, SLC12A8, SLC15A3, SLC16A3,
SLC16A6, SLC20A1, SLC2A6, SLC31A1, SLC31A2, SLC35B1, SLC38A6, SLC39A8, SLC46A3, SLC7A7, SMC4, SMPDL3A, SNX10, SORL1, SP140, SP140L, SPAG4, SPARC, SPCS1, SPCS3, SPG21, SPP1, SQOR, SRGN, SRSF9,
SSR1, SSR4, ST6GAL1, ST8SIA1, STAB1, STAT1, STEAP1, STEAP1B, STEAP3, STK10, STK38, SULF1, SUSD6, SYK, SYNGR2, TACC3, TALDO1, TAOK3, TAP1, TAPBP, TAPBPL, TBC1D9, TBCB, TCF7, TCIRG1,
TCN2, TDO2, TENT5C, TFEC, TGFBI, THBS3, THEMIS2, THY1, TIGAR, TIMP1, TLR1, TLR2, TLR3, TLR7, TLR8, TM9SF2, TMBIM4, TMED9, TMEM140, TMEM176A, TMEM176B, TMEM208, TMEM258, TMEM45A, TMEM50A,
TMEM51, TMSB10, TNC, TNFAIP6, TNFAIP8, TNFRSF14, TNFRSF17, TNFRSF1B, TNFSF10, TNFSF11, TNFSF15, TNS3, TOP2A, TOR3A, TPD52, TPP1, TPPP3, TPST2, TPX2, TRAF3IP3, TRAM1, TRAT1, TREM1, TRIB2, TRIM14,
TRIM21, TSPAN13, TUBA1A, TUBA1B, TUT7, TXNDC15, TXNDC9, TYMP, TYMS, TYROBP, UBD, UBE2J1, UBE2L6, UBE2Z, UCP2, VAMP5, VAMP8, VAV1, VCAM1, VEGFC, VKORC1, VPREB3, WARS1, WAS, WDR11,
WIPF1, WNT5A, XBP1, YWHAH, YWHAZ, ZWINT

Gene set: PMC8223752-Table 3.xlsx-Up-reg-gene
Study: PMC8223752
